# isolated microphthalmia 6

Organism: Xenopus laevis
Source: Alliance of Genome Resources disease annotations
Evidence codes: IEA electronic annotation

An isolated microphthalmia characterized by autosomal recessive inheritance reduction in eye size that is restricted to the posterior segment of the eye, extreme hyperopia, and short axial length that has material basis in homozygous or compound heterozygous mutation in the PRSS56 gene on chromosome 2q37.

Associated genes (2):
- prss56.L (serine protease 56 L homeolog): implicated via orthology, IEA based on PRSS56 (Hsa)
- prss56.S (serine protease 56 S homeolog): implicated via orthology, IEA based on PRSS56 (Hsa)

Identifier: DOID:0060835
Synonyms: MCOP6; posterior nonsyndromic microphthalmia; PRSS56-RELATED CONDITION
Parent terms: is a autosomal recessive disease; is a isolated microphthalmia
